Organism: Homo sapiens
Source: Enrichr library GO Cellular Component 2026
Set type: genes annotated to a Gene Ontology cellular component
Resource: http://www.geneontology.org/

Genes (522):
ST8SIA5, ATP2C2, B3GAT1, CD274, GJA1, RIC1, FUT4, MGAT4B, ALDH7A1, HLA-C, UST, HLA-A, FUT1, C3, PIKFYVE, ARRB1, ACER3, PLA2G4A, CYTH2, MAPK8IP3, ST3GAL6, NOS3, TVP23C, B4GALT7, SLC9A8,
ZDHHC15, PITPNB, FUT7, ARFIP1, GOLGA2, SLC35B4, PLD3, B3GNT3, NCSTN, IER3IP1, SAMD8, GALNT15, C1GALT1C1, PMEPA1, GPSM1, NOTCH4, SGCA, PCSK5, ATG9A, RAB11FIP3, RNF121, GCNT4, HLA-DPB1, AP1M2, ZDHHC21,
HACE1, MMD2, SLC9D1, SLC35B2, B3GNT7, B4GALT5, HYAL2, AP1S1, GALNT6, HLA-DPA1, SH3GL2, BLZF1, QSOX1, RAB39A, POMGNT1, GALNT11, SGCE, LMAN1L, B3GNT5, WSCD1, BET1L, GALNT14, B3GNT6, SLC33A1, FAM20B,
ST6GALNAC4, MYMX, TRIP11, KRAS, CDC42, PTGES2, CHST13, TMEM87A, CHST10, HLA-B, FUT8, HLA-DQA2, PXYLP1, SLC35D4, RTN1, PGAP4, SLC35B3, RAB1A, UXS1, AP1S3, YKT6, RAB43, GABARAPL2, CUX1, CHST5,
GOLGB1, SLC35A2, ABCA12, HUWE1, YIF1A, MAN1A2, B3GALNT1, ST6GALNAC3, CYTH1, CHSY1, RGP1, HLA-DQB1, ZDHHC9, PLEKHA8, SLC35E3, RAB11A, SGCB, ATP6V0C, B4GALT1, VTI1A, TMED3, HRAS, PI4K2A, IL17RD, VAMP4,
STING1, COG2, YIF1B, EBAG9, HS3ST2, CHST6, CLN3, COG7, CHST3, GLG1, CHST11, MAP4K2, DNM2, ZDHHC13, HS3ST3B1, B3GALT5, GALNT3, APOO, B3GALT4, ZDHHC20, B3GNT2, NCAM1, PYCARD, RAB36, B4GALT4,
CSGALNACT1, ATP6V1D, CDH1, SLC35D3, MAN1C1, SGMS1, B4GAT1, RAB6B, TPTE2, MAN1A1, TVP23A, ATP6V1F, INS, WIPI1, AP1G2, ZDHHC11, ECE2, EXT1, SPRING1, MGAT2, SLC35E2B, MAN2A2, GBF1, CRACR2A, ST3GAL5,
CASD1, GNAI3, HPD, GRM6, HLA-DRB5, FUT2, GOLGA3, CD55, GBA2, CHPT1, ASAP1, B3GAT2, RAB1B, MGAT4C, TLR8, C1GALT1, CSGALNACT2, ATP6AP2, GBP5, SCARB2, NAA60, CHP1, MALL, WHAMM, VPS13B,
PSEN2, PAQR4, GFY, AP1S2, TAPBP, PI4KB, HLA-E, OAS2, AP1M1, KDELR1, RNF125, CAV1, TMBIM1, SYS1, ZDHHC12, CFB, MANEA, ACBD3, RXYLT1, SNAP29, ZDHHC8, VAPA, CHPF2, ARFGEF2, ST3GAL4,
KDELR2, ICA1, COPG1, LMAN1, MIB2, FAM20C, PDGFB, B3GALT6, SLC35B1, ARFGAP1, COPE, SLC9A7, SCAMP5, SLC35D2, RHBDF1, CHST14, B4GALT3, PROS1, LFNG, TRIM23, FKTN, PDGFA, SLC2A1, NMNAT2, FKRP,
ST8SIA1, SREBF1, IFT27, PDGFC, SSPN, COPB1, LMAN2L, ST6GALNAC1, SLC30A8, GALNT10, ST3GAL3, TPST2, B4GALT2, SURF4, HS6ST2, LYSMD3, UBIAD1, SLC39A13, ZDHHC7, PGAP2, CHST1, B3GAT3, CYTH3, RAB41, SCFD1,
SREBF2, HLA-DQA1, HLA-DQB2, CFP, B3GALT9, CHST4, HS3ST5, ERGIC1, ARF4, DAG1, TMED9, HLA-DRB3, CHST12, PSENEN, RAB2B, B4GALNT2, COPZ2, COG8, HLA-F, ZDHHC17, GALNT9, SEC22B, LARGE1, HID1, EEF1AKMT4-ECE2,
ATP6V1H, GNPTAB, TEX261, NOTCH3, GCNT1, RAB30, COPZ1, B2M, ST6GAL2, ATP6V0B, MAN2A1, ST3GAL1, GAL3ST1, SLC35A4, TMED7, TMED10, ARFGEF1, MYMK, ST8SIA3, GORASP1, APH1A, B3GALT1, B3GNT9, HFE, CHST2,
TPST1, COG1, MGAT1, ATP2C1, ST8SIA6, ERGIC3, CADM4, TNFRSF1A, LMAN2, MARCHF2, STEAP2, SACM1L, CD74, ST6GAL1, DOP1B, SLC35E1, HS3ST6, ZDHHC3, CABP1, GRINA, GORASP2, CHST9, HS6ST1, PCSK7, CYTH4,
PCSK4, ZDHHC19, LDLRAD4, NLRP3, PDGFD, ENTPD4, UGCG, NOTCH2, NRAS, ARF3, BET1, TVP23B, PGAP3, ARMH3, SGCZ, DIPK2A, IRGM, GLIPR2, FIG4, ATG9B, DSE, NOSIP, COPG2, SLC30A5, ST6GALNAC6,
MGAT3, WSCD2, MBTPS1, GBP2, TRAF3IP3, COG3, EXTL3, SLC35H1, APH1B, TLR7, IFT20, FUT3, RNASEK, ATP6V1A, ABO, FTCD, ST8SIA4, TLR9, KDELR3, GALNT13, SLC35E4, SLC35C1, NDST2, ATP6V0A2, CHSY3,
STX6, SYT4, SGMS2, ATF6, GALNT7, QSOX2, COG6, GALNT5, UNC93B1, GCNT3, RAB8A, RNF175, CHST8, ATP6AP1, GALNT4, FUT5, CD59, HLA-DRA, SLC35A5, CHST7, USO1, ZDHHC5, C6orf89, OSBP, GOLPH3L,
RER1, MGAT5B, RAB6A, ST8SIA2, TLR3, CREB3, NDST1, MGAT4A, B3GALNT2, RAB33B, LALBA, B3GNT8, ATP7B, AGPAT3, WLS, HLA-DRB4, ARF1, ZDHHC2, MBTPS2, GALNT8, HS2ST1, VPS45, HS3ST3A1, FOLR1, TMED2,
PAQR3, FUT6, RAB2A, XYLT1, STX5, CREB3L3, AP1B1, ST6GALNAC5, RHO, TMEM115, PKD1, ACER2, UNC50, A4GALT, RAB33A, RHOD, OPTN, SORL1, LARGE2, ABCA6, EXTL2, NOTCH1, RAB40C, GOSR2, GOSR1,
GALNT12, TBC1D20, ARCN1, XYLT2, GOLGA5, GALNT1, BSG, SLC35A1, SLC26A9, ST6GALNAC2, SGCD, CHPF, HLA-G, COPA, EXT2, PLEKHA3, STX16, VAC14, HLA-DRB1, COPB2, AP1G1, COG4, CHST15, PSEN1, PI4K2B,
GOLIM4, GOLGA7, SCAP, SLC35D1, RAB26, A4GNT, ST3GAL2, B3GNT4, MGAT5, B4GALT6, ATF6B, COG5, SLC35A3, GALNT2, RFFL, DSEL, B4GALNT1, FURIN, FUT9, FAIM2, ADAM17, B3GALT2

Gene set: Golgi Membrane (GO:0000139)
